# alpha-1,3-mannosylglycoprotein 2-beta-N-acetylglucosaminyltransferase activity

Organism: Bos taurus
Source: Gene Ontology annotations
Aspect: molecular function
Evidence codes: IEA electronic annotation

Catalysis of the reaction: 3-(alpha-D-mannosyl)-beta-D-mannosyl-R + UDP-N-acetyl-alpha-D-glucosamine = 3-(2-[N-acetyl-beta-D-glucosaminyl]-alpha-D-mannosyl)-beta-D-mannosyl-R + H+ + UDP.

Genes annotated directly (1):
- MGAT1 (alpha-1,3-mannosyl-glycoprotein 2-beta-N-acetylglucosaminyltransferase): enables, IEA

Identifier: GO:0003827
Synonyms: alpha-1,3-mannosylglycoprotein beta-1,2-N-acetylglucosaminyltransferase activity
Parent terms: is a acetylglucosaminyltransferase activity; is a catalytic activity, acting on a glycoprotein
